Organism: Mus musculus
Source: miEAA, GO Annotations indirect mature

microRNAs (16):
mmu-miR-149-5p, mmu-miR-1941-5p, mmu-miR-1943-5p, mmu-miR-1966-5p, mmu-miR-3069-3p, mmu-miR-3095-3p, mmu-miR-3102-3p, mmu-miR-3105-5p, mmu-miR-329-3p, mmu-miR-335-3p, mmu-miR-362-3p, mmu-miR-377-3p, mmu-miR-378a-3p, mmu-miR-409-5p, mmu-miR-425-5p, mmu-miR-466i-3p

microRNA set: regulation of cytokine production involved in immune response (GO:0002718)
